primary hypoalphalipoproteinemia 2
Homo sapiens, Alliance of Genome Resources disease annotations

A hypolipoproteinemia that is characterized by dysfunctional apoA-I production, resulting in undetectable levels of apoA-I in serum and in markedly low levels of serum high density lipoprotein cholesterol, is generally an autosomal recessive disorder associated with extensive atherosclerosis, xanthomas, and corneal opacities, and that has material basis in homozygous, compound heterozygous, or heterozygous mutation in the APOA1 gene on chromosome 11q23.

Identifier: DOID:0080958
Synonyms: APOA1 Deficiency; APOA1-RELATED CONDITION; apolipoprotein A-I deficiency; CORNEAL CLOUDING DUE TO APOLIPOPROTEIN A-I DEFICIENCY; deficiency of apolipoprotein A-I
Parent terms: is a apolipoprotein C-III deficiency; is a Hypoalphalipoproteinemias
Evidence codes: IAGP association of genotype and phenotype

Associated genes (1):
- APOA1 (apolipoprotein A1): implicated, IAGP
